Organism: Homo sapiens
Source: Gene Ontology annotations
Aspect: molecular function
Evidence codes: IDA direct assay; IEA electronic annotation; NAS non-traceable author statement

Genes annotated directly (4):
- CBS (cystathionine beta-synthase): enables, IDA PMID:24416422; IDA PMID:24515102
- GSTP1 (glutathione S-transferase pi 1): enables, NAS PMID:11533048
- GUCY1B1 (guanylate cyclase 1 soluble subunit beta 1): enables, IEA
- THAP4 (THAP domain containing 4): enables, IDA PMID:30524950

Complexes and other annotated entities (1):
- Hemoglobin HbA complex: enables, IDA PMID:8292032

GO term: nitric oxide binding
Binding to nitric oxide (NO).
Identifier: GO:0070026
Synonyms: nitrogen monoxide binding; nitrosyl binding; NO binding
Parent terms: is a small molecule binding
